GO term: protein phosphatase 2A binding
Species: Xenopus tropicalis
Database: Gene Ontology annotations
Description: Binding to protein phosphatase 2A.
Identifier: GO:0051721
Parent terms: is a protein phosphatase binding
Aspect: molecular function
Evidence codes: IBA biological aspect of ancestor; ISS sequence or structural similarity

Genes annotated directly (4):
- ankle2 (ankyrin repeat and LEM domain containing 2): enables, IBA
- arpp19 (cAMP regulated phosphoprotein 19kDa): enables, ISS
- ensa (endosulfine alpha): enables, ISS
- mastl (microtubule associated serine/threonine kinase like): enables, ISS
